Organism: Homo sapiens
Source: ChEA3 tissue library, adipose
Content: genes co-expressed with the factor in samples of this tissue

Co-expressed genes (300):
RP11-755J8.1, ASRGL1, ZNF337, DCUN1D2, BEND7, RP11-295P9.13, POLR1HASP, IFT38, KIZ, CAPN3, ERVK3-1, GUCY2C, SLC71A3P, GJA5, BMS1P3, LRRC37BP1, GFOD3P, SPAAR, OBI1, SEC16B, R3HDM2, COCH, NKAPP1, RP4-777O23.3, KIAA0040,
ATP6AP1L, GOLGA8M, PCBP2, CASP8AP2, BP-2189O9.2, CALCB, AC007875.2, SHISA6, AC093642.5, XXBAC-BPG181B23.6, TAOK1, BP-2171C21.2, SH3BP5, AC005154.7, CTB-167G5.6, PKD1L3, KIF27, ZNF550, RP11-574E24.3, RFX4, RP11-206L10.8, GS1-259H13.13, NFATC3, WEE2, ZFP90,
ANKRD20A5P, C21orf91, CTXND1, ULK4P1, ZNF839, CFAP47, FAM91A1, MEF2C, SDHAP1, PZP2P, CLSTN2, LASP1NB, PRSS51, ZC3H10, CTTNBP2NL, RP11-23J9.7, RNASE7, RP11-141C7.2, CD99P1, RP11-506K19.1, RP11-353N4.5, AC068279.3, SMIM10L2A, SPDYE18, ANKRD20A17P,
RP11-369J21.13, ANKRD20A1, ANKRD18A, AC129778.2, KCNJ10, TRIM31, MS4A15, OR8T1P, VPS11, RP11-1023L17.1, SSUH2, ACSM4, AC016582.2, PHF24, OR2C3, YTHDF3, RP11-574K11.31, LRRC7, NUDT3, CTD-2104P17.1, RP13-33H18.1, TIRAP, ZC3H12B, PARGP1, SUGT1P3,
CYP4F60P, PPP1R2, ZNF727, NBPF1, FAM187B2P, CTNNA2, NOS2, RP11-508N22.9, OR2A1, RP11-403P17.5, PKD2L2, MGAM2, RP11-815J4.6, ADAM20P1, RP13-210D15.4, ZFP92, CLCA4, AF011889.5, RP11-551L14.8, CIMIP6, AGAP10P, AGAP5, RP11-119J18.1, RPL23AP87, CDH9,
CEP164P1, SCAMP1, CTD-2207L17.1, CR848007.2, CREB1, HCG27, DEFB109A, RP11-106M3.2, RP11-885B4.2, PFN1P4, RP11-403I13.4, AC010547.9, RP11-382B18.5, RP11-248C1.3, RP11-182J1.14, CTD-2649C14.1, RP11-119D9.4, TAF1, AGAP13P, RP11-848G14.2, OR52H2P, RP11-403I13.9, NBPF5P, NUP210P3, ANG,
RP11-84A14.6, CCDC196, BMS1P4, SPINK7, RP11-303G3.6, CTD-2313N18.7, RP11-402G3.5, SLC39A12, NKX6-2, ENPP7P1, SIGLEC22P, SERTM2, OR6F1, TRGV3, CLVS2, CTD-2285G11.1, ZNF705EP, HCG22, GRM5, CEACAM20, RP11-6B6.3, DUXAP9, INHCAP, ZNF705A, UGT2B17,
FAM161B, IFITM4P, ANTXRLP1, CYP4A26P, BBOF1, RP11-392E22.5, AC009120.3, FAM25A, DPPA2P4, BRINP3, DEFB109B, C3orf85, HSFY2, ENPP7P2, LINC00674, RP11-213G2.1, LGALS9DP, SERPINA15P, RP11-343C2.7, FAM3D, RP11-433C9.3, PPP1R2P1, KRTAP5-2, GLUD1P6, GPR79P,
ZNF154, AC004381.8, PTMAP4, UBE2L5, CYP4F25P, ALPI, PARP4P3, RP11-43F13.1, RP11-402G3.3, CYP4A27P, ANKRD62P1, RP11-113C12.4, CPLX3, OR7E13P, LILRA4, CTC-295J13.3, GLUD1P2, RP11-586K12.13, AP005242.1, SI, RP11-434D12.1, RP11-123K3.4, ANOS2P, RP11-77K12.5, CHRM1,
ANKRD18CP, TRGV1, RP11-392E22.9, RPL23AP64, CCDC175, RP11-381O7.3, MRPL35P3, CALML3, PFN1P6, AF001550.9, NUS1P2, ZP3RP, AC144568.4, FAM238A, RFPL2, RP11-407P15.1, PGBD4P3, DEFB109D, RP11-613H2.1, ARSLP1, UBE2L2, ACSM5P1, RPS21P4, RP3-465N24.5, RP11-15B24.3,
AC007283.4, RP11-672F9.1, LCT, RP5-937E21.8, CTD-2666L21.1, MALRD1, RP11-454P7.3, PTP4A1P6, ABCB1, RP11-506B6.7, OR3A3, AC073464.7, ZCCHC12, PFN1P3, RPL23AP34, PDPR, BMS1P1, XX-FW81066F1.2, CPSF1P1, RP11-553K23.2, ERLEC1P1, LRRC37A6P, OR2A42, RPS10P14, LDC1P,
RAB40AL, DUXAP8, AC007272.3, RP11-481L19.3, RP11-404P21.9, ENPP7P4, VSTM2A, RSU1P2, UBE2Q2P6, RP11-330M2.4, BMS1P17, SERTAD4BP, RP11-193F5.4, ASXL3, HLA-DQB2, RP1-37E16.12, RPL7P42, RP11-741G21.1, RP11-474N8.9, RP11-157L3.6, AC000095.12, HNRNPA1P7, FAM90A12, MBL3P, PPIEL

Transcription factor: SMAD1 (SMAD family member 1)
